Organism: Homo sapiens
Source: miEAA, miRTarBase mature

microRNAs (4):
- hsa-miR-16-5p
- hsa-miR-30a-5p
- hsa-miR-98-5p
- hsa-miR-335-5p

microRNA set: NPR3
